abnormal frontal bone morphology
Mus musculus, Mouse Genome Informatics, Mammalian Phenotype annotations of single-gene genotypes

any structural anomaly of the single bone forming the forehead and roof of the eye orbit

Identifier: MP:0000107
Parent terms: is a abnormal neurocranium morphology; is a abnormal viscerocranium morphology
Child terms with annotated genes: enlarged frontal bone (9); absent frontal bone (7); small frontal bone (31); frontal bone foramen (3); frontal bossing (2)

Genes whose perturbation gives this phenotype (46):
- Alkbh1 (alkB homolog 1, histone H2A dioxygenase): Alkbh1<tm1Klng>/Alkbh1<tm1Klng> PMID:21072209
- Alx4 (aristaless-like homeobox 4): Alx4<Lst-2J>/Alx4<Lst-2J> PMID:25673119
- Anxa1 (annexin A1): Anxa1<tm1Rjf>/Anxa1<tm1Rjf> PMID:17405164
- Apaf1 (apoptotic peptidase activating factor 1): Apaf1<tm1Mak>/Apaf1<tm1Mak> PMID:9753321; Apaf1<ytj>/Apaf1<ytj> PMID:23892366
- Arid5b (AT-rich interaction domain 5B): Arid5b<Gt(ROSA)75Sor>/Arid5b<Gt(ROSA)75Sor> PMID:17143286
- Arl6 (ADP-ribosylation factor-like 6): Arl6<tm2Vcs>/Arl6<tm2Vcs> PMID:27170093
- Asap1 (ArfGAP with SH3 domain, ankyrin repeat and PH domain1): Asap1<Gt(RRS873)Byg>/Asap1<Gt(RRS873)Byg> PMID:31246957
- Atf4 (activating transcription factor 4): Atf4<tm1Tow>/Atf4<tm1Tow> PMID:15109498
- Bey (bulgy-eye): Bey/Bey<+> PMID:9626498
- Braf (B-Raf proto-oncogene, serine/threonine kinase): Braf<tm1Bbd>/Braf<+> PMID:21383153
- crn (cranioschisis): crn/crn
- Dbf (doublefoot): Dbf/Dbf<+> PMID:9062079
- Disp1 (dispatched RND transporter family member 1): Disp1<icb>/Disp1<tm1Amc> PMID:15269168
- Dlx5 (distal-less homeobox 5): Dlx5/Dlx6<tm1Levi>/Dlx5/Dlx6<tm1Levi> PMID:12434331
- Dlx6 (distal-less homeobox 6): Dlx5/Dlx6<tm1Levi>/Dlx5/Dlx6<tm1Levi> PMID:12434331
- Efnb1 (ephrin B1): Efnb1<tm1.1Sor>/Efnb1<+> PMID:16968134
- Fbln1 (fibulin 1): Fbln1<Gt(XST011)Byg>/Fbln1<Gt(XST011)Byg> PMID:18538758
- Fgfr2 (fibroblast growth factor receptor 2): Fgfr2<tm4Lni>/Fgfr2<+> PMID:25966306
- Foxc1 (forkhead box C1): Foxc1<hith>/Foxc1<hith> PMID:17715063
- Foxn3 (forkhead box N3): Foxn3<Gt(XE749)Byg>/Foxn3<Gt(XE749)Byg> PMID:20691664
- Gli2 (GLI-Kruppel family member GLI2): Gli2<tm1Alj>/Gli2<tm1Alj> PMID:9006072
- Gsc (goosecoid homeobox): Gsc<tm1Bhr>/Gsc<tm1Bhr> PMID:7555726
- Hectd1 (HECT domain E3 ubiquitin protein ligase 1): Hectd1<opm>/Hectd1<opm> PMID:17442300; Hectd1<Gt(XC266)Byg>/Hectd1<Gt(XC266)Byg> PMID:17442300
- Hras (Hras proto-oncogene, GTPase): Hras<tm2Xbr>/Hras<tm2Xbr> PMID:18483625
- Lrp6 (low density lipoprotein receptor-related protein 6): Lrp6<Cd>/Lrp6<Cd>
- Ltbp3 (latent transforming growth factor beta binding protein 3): Ltbp3<tm1Bdvc>/Ltbp3<tm1Bdvc> PMID:12379497
- Mks1 (MKS transition zone complex subunit 1): Mks1<krc>/Mks1<krc> PMID:19776033
- Mn1 (Mn1 proto-oncogene, transcriptional regulator): Mn1<tm1Ecz>/Mn1<tm1Ecz> PMID:15870292
- Msx1 (msh homeobox 1): Msx1<tm1Rilm>/Msx1<tm1Rilm> PMID:7914451
- Msx2 (msh homeobox 2): Msx2<tm1Rilm>/Msx2<tm1Rilm> PMID:14597577
- Nedd4 (neural precursor cell expressed, developmentally down-regulated 4): Nedd4<Gt(XA209)Byg>/Nedd4<Gt(XA209)Byg> PMID:24080509
- Nog (noggin): Nog<tm1Amc>/Nog<tm1Amc> PMID:11330864
- Pdgfra (platelet derived growth factor receptor, alpha polypeptide): Pdgfra<tm2Sor>/Pdgfra<tm2Sor> PMID:9226440; Pdgfra<tm1Sor>/Pdgfra<tm1Sor> PMID:9226440
- Pex2 (peroxisomal biogenesis factor 2): Pex2<tm1Plf>/Pex2<tm1Plf> PMID:9382874
- Ptch1 (patched 1): Ptch1<dl>/Ptch1<dl> PMID:23897749
- Satb2 (special AT-rich sequence binding protein 2): Satb2<tm1Rug>/Satb2<tm1Rug> PMID:16751105
- Sgpl1 (sphingosine phosphate lyase 1): Sgpl1<Gt(ROSA)78Sor>/Sgpl1<Gt(ROSA)78Sor> PMID:17143286
- Shh (sonic hedgehog signaling molecule): Shh<Dsh>/Shh<+> PMID:8270769
- Six1 (sine oculis-related homeobox 1): Six1<tm1Mair>/Six1<tm1Mair> PMID:12834866
- Sos1 (SOS Ras/Rac guanine nucleotide exchange factor 1): Sos1<tm1.2Rak>/Sos1<tm1.2Rak> PMID:21041952; Sos1<tm1.2Rak>/Sos1<+> PMID:21041952
- Sp3 (trans-acting transcription factor 3): Sp3<tm1Sus>/Sp3<tm1Sus> PMID:11472836
- Sp8 (trans-acting transcription factor 8): Sp8<tm1Smb>/Sp8<tm1Smb> PMID:23872235
- Tcof1 (treacle ribosome biogenesis factor 1): Tcof1<tm1Mjd>/Tcof1<+> PMID:16938878
- Tiparp (TCDD-inducible poly(ADP-ribose) polymerase): Tiparp<Gt(ROSA)79Sor>/Tiparp<Gt(ROSA)79Sor> PMID:17143286
- Wnt9a (WNT family member 9A): Wnt9a<tm1.1Chha>/Wnt9a<tm1.1Chha> PMID:16818445; Wnt9a<tm2Chha>/Wnt9a<tm2Chha> PMID:16818445
- Zfand5 (zinc finger, AN1-type domain 5): Zfand5<Gt(ROSA)72Sor>/Zfand5<Gt(ROSA)72Sor> PMID:17143286

Further genes annotated to more specific terms (40):
Alx1, Ankrd11, B3glct, Bex3, Bmp1, Bmp4, Bnc2, Chuk, Crebbp, Crkl, Dnmt3b, Fgfr3, Gja1, Gt(ROSA)26Sor, Gtf2ird1, Gy, Hcfc1, Hdac8, Hspg2, Ifitm5, Kptn, Lztr1, Nell1, Nxn, Phex,
pn, Ptcra, Rogdi, Rps6ka3, Scube1, sho, Ski, Slc10a7, Spry2, Tbx1, Tfap2a, Tgfb2, Tmco1, Tmem107, Wdr19
